# TLX1

Organism: Homo sapiens
Source: miEAA, miRTarBase mature

microRNAs (34):
hsa-miR-301a-5p, hsa-miR-6749-3p, hsa-miR-4680-3p, hsa-miR-6806-3p, hsa-miR-4768-5p, hsa-miR-660-3p, hsa-miR-3191-3p, hsa-miR-301b-5p, hsa-miR-4700-5p, hsa-miR-5193, hsa-miR-3921, hsa-miR-6780b-3p, hsa-miR-3144-5p, hsa-miR-8089, hsa-miR-6833-3p, hsa-miR-4685-3p, hsa-miR-26b-5p, hsa-miR-5187-3p, hsa-miR-6809-3p, hsa-miR-340-5p, hsa-miR-623, hsa-miR-4427, hsa-miR-3928-5p, hsa-miR-6810-5p, hsa-miR-1915-5p,
hsa-miR-4667-5p, hsa-miR-4287, hsa-miR-3191-5p, hsa-miR-4780, hsa-miR-4268, hsa-miR-4777-3p, hsa-miR-4653-5p, hsa-miR-4652-5p, hsa-miR-146a-3p
